# chr1 24543740 24554049

Organism: Arabidopsis thaliana
Source: miEAA, miRBase Cluster precursor

microRNAs (2):
- ath-MIR5014a
- ath-MIR5018
